Transcription factor: fkh (fork head)
Organism: Drosophila melanogaster
Source: TFLink, small- and large-scale evidence

Targets (129):
ACSL1, anne, Asator, aSMase, ATPsynbeta, CalpA, CaMKI, CaMKII, Ccz1, CG10337, CG10727, CG10809, CG11076, CG12214-RB, CG12877, CG13501, CG13800-RA, CG14968, CG15771, CG15814, CG16721, CG1674, CG16762, CG1677, CG2059,
CG2663, CG31809, CG31999, CG32017, CG32306-RD, CG32717-RA, CG33232-RA, CG33260-RB, CG33260-RC, CG3376, CG34174, CG34288, CG34376, CG3808, CG3961, CG42258, CG42671, CG46491, CG5541, CG5953, CG6428, CG6763, CG7386, CG9743, CG9837,
ci, CROT, D19A, Dmel\CG30456, Drice, Ephrin, ey, fkh, FoxK, fray, Galt, Gorab, gw, hdly, hebe, Hnf4, hts, insc, jp, Jra, Keap1, Kif3C, Kr, kuk, kuk-RB,
l(3)72Dn, LanB1, lin-52, MED26, mlt, mRpL2, mRpL2-RA, ND-49, nej, ng1, Oatp74D, org-1, PH4alphaSG1, PH4alphaSG2, ppk11, ppk16, prage, Pur-alpha, PXo, RapGAP1, Rcd2, Regnase-1, Rnb, Rnf11, RpS3A,
sage, sdt, sdt-RB, sea, Sgs1, Sgs3, sktl, Sodh2, Sox102F, sp3, speck, Spn, Spn-RA, Spt7, Src64B, Sumo, Svil, t-cup, Tdg, Tep4, TepIV-RA, Thd1-RA, Tmx3, toy, Tsen34,
Uch, Usp30, yuri, Zip102B
